phosphatidylserine metabolic process
Canis lupus familiaris, Gene Ontology annotations

The chemical reactions and pathways involving phosphatidylserines, any of a class of glycerophospholipids in which the phosphatidyl group is esterified to the hydroxyl group of L-serine. They are important constituents of cell membranes.

Identifier: GO:0006658
Synonyms: phosphatidylserine metabolism
Parent terms: is a modified amino acid metabolic process; is a glycerophospholipid metabolic process
Child terms with annotated genes: phosphatidylserine biosynthetic process (2); phosphatidylserine catabolic process (4); phosphatidylserine acyl-chain remodeling (3)
Aspect: biological process
Evidence codes: IEA electronic annotation; ISS sequence or structural similarity

Genes annotated directly (3):
- PLA2G3 (phospholipase A2 group III): involved in, IEA
- PLA2G15 (phospholipase A2 group XV): involved in, ISS; IEA
- PLA2G10 (phospholipase A2 group X): involved in, IEA

Further genes annotated to more specific terms (9):
PTDSS2, PLA2G2F, ABHD16A, ABHD12, LPCAT3, ABHD16B, PTDSS1, ABHD12B, MBOAT1
